Gene set: GOBP_RESPONSE_TO_OXYGEN_LEVELS
Species: Homo sapiens
Database: MSigDB 2026.2.Hs, GO biological process
Description: response to oxygen levels
Exact source: GO:0070482

Members (307):
VEGFD UCN3 TGFBR3 SIRT1 PIN1 CHRNB2 HSP90B1 VEGFA NPPA NF1 TH UBQLN1 STC1 TERT STC2 MIR448 RPTOR KCNMA1 ADAM15 GRIA1 PAK1 AK4 PPARG LIMD1 LONP1
TGFB1 TM9SF4 TBL2 NPPC JUND FAM162A GATA6 PGF SUV39H2 VMA12 MT3 ANKRD1 CA3 EPHA4 RORA TGFB3 CAT ARNT2 ENDOG AIFM1 ROCK2 EGLN2 TFRC BECN1 HIPK2
PRKAA1 CREB1 SLC8A3 UCK2 CD38 ATP6V0A2 TRPV4 FIS1 ANG TXNRD2 PLEKHN1 SLC6A4 MLST8 IRAK1 PLOD2 USF1 LTA CYP1A1 NAPA MIR145 MMP2 MT-ATP6 AJUBA CASR MIR223
SCN2A BIRC2 MMP14 POSTN DDAH1 SIRT4 HYOU1 CYBB MT-ND5 ALAS1 CCND1 PML REST POLB KCND2 MDM2 UCP2 CITED2 F7 MIR762 MAP2K1 ADAM17 SMAD3 FOXO1 ATP6V0D1
COL1A1 SLC11A2 RGCC BMP2 EGLN1 ATG7 USP19 CYB5R4 EDN1 ERO1A ADA PLOD1 FABP1 CFLAR SLC9A1 TGFB2 GUCY1A1 EGR1 ANGPT4 CXCR4 DNMT3A ATP6V1A MTOR MIR140 VEGFB
SMAD4 ITPR2 EEF2K ALAS2 OPRD1 NOS1 APAF1 LOXL2 CLCA1 VHL DRD2 DDIT4 PENK FAS LCN2 ALKBH5 COXFA4L2 ATP1B1 GRM5 AQP1 ADAM8 PPARA CIAO3 THBS1 RTN4
CCNA2 TIGAR CHCHD2 HMOX2 MTCO2P12 SLC29A1 PDK3 TMBIM6 RYR1 KCNK3 KCNK2 SRF ZFP36L1 MDM4 CYGB ITPR1 CASP3 TNF NKX3-1 CBS TWIST1 ITGA2 ABAT SFRP1 DIO3
ALAD SLC2A4 UCP3 EGLN3 ERCC2 CXCL12 MIR20A EP300 E2F1 VEGFC TSC1 ADORA1 ADSL NPEPPS GUCY1B1 NOL3 PGK1 DDR2 GUCY1A2 LEP BNIP1 INHBA MAP3K7 ATF4 MIR214
FUNDC1 RWDD3 CCNB1 WTIP NDUFS2 AQP3 DPP4 MIR21 PTGS2 LPAR1 MYC MIR17 ENG ANGPT2 KCNA5 CA9 CD24 PTPN1 MYOCD MIR210 CPT1A PMAIP1 HP1BP3 AGTRAP ENSG00000274276
PDLIM1 CBFA2T3 CHRNA7 ATF2 MSTN NGB STUB1 ENO1 BAD CAV3 RYR2 NDRG1 ADO MT-CO1 TP53 HSD11B2 SLC2A1 ASCL2 FMN2 PIK3CB ATP6V1G1 NOP53 FGFR2 EPO CYBA
CAPN2 CASP9 CHRNA4 ANGPTL4 MGARP HILPDA ACAA2 ATP6AP1 HIF1A MIR34A HSP90AA1 SIRT2 MIR106B MPL CAV1 MTHFR CLDN3 MYB ARNT TREM2 NOTCH1 TFAM VCAM1 SLC7A5 NONO
PSEN2 CPEB4 CPEB2 STAT3 BNIP3 RAD21 PKLR BMP7 NFE2L2 PICK1 FOS SUV39H1 MIR146A SOD2 P4HB VMA22 DRAM1 CPEB1 PTGIS POU4F2 MT-CO2 PDK1 BBC3 MT-ND4 BNIP3L
CBL S100B MT-ND2 MAP1LC3A PINK1 LMNA EPAS1
